# MP:0005120 decreased circulating growth hormone level

Organism: Mus musculus
Source: Enrichr library MGI Mammalian Phenotype 2017
Set type: genes associated with a phenotype

Genes (14):
- Brs3 (bombesin-like receptor 3)
- Drd2 (dopamine receptor D2)
- Fgf21 (fibroblast growth factor 21)
- Ghrhr (growth hormone releasing hormone receptor)
- Hmx2 (H6 homeobox 2)
- Hmx3 (H6 homeobox 3)
- Igf1 (insulin-like growth factor 1)
- Jund (jun D proto-oncogene, AP-1 transcription factor subunit)
- Lats1 (large tumor suppressor)
- Pcsk1 (proprotein convertase subtilisin/kexin type 1)
- Prop1 (paired like homeodomain factor 1)
- Rims2 (regulating synaptic membrane exocytosis 2)
- Serp1 (stress-associated endoplasmic reticulum protein 1)
- Socs2 (suppressor of cytokine signaling 2)
